# protein prenylation

Organism: Bos taurus
Source: Gene Ontology annotations
Aspect: biological process
Evidence codes: ISS sequence or structural similarity

The covalent attachment of a prenyl group to a protein; geranyl, farnesyl, or geranylgeranyl groups may be added.

Genes annotated directly (1):
- PLPP6 (phospholipid phosphatase 6): involved in, ISS

Further genes annotated to more specific terms (5):
- FNTB (farnesyltransferase, CAAX box, beta)
- FNTA (farnesyltransferase, CAAX box, subunit alpha)
- RABGGTB (Rab geranylgeranyltransferase subunit beta)
- PGGT1B (protein geranylgeranyltransferase type I subunit beta)
- RABGGTA (Rab geranylgeranyltransferase subunit alpha)

Identifier: GO:0018342
Synonyms: protein amino acid prenylation
Parent terms: is a protein modification process; is a prenylation
Child terms with annotated genes: protein farnesylation (2); protein geranylgeranylation (4)
